Gene set: germ cell resistant ionizing radiation WBPhenotype:0000737
Species: Caenorhabditis elegans
Database: WormEnrichr library Phenotypes WormBase 2018
Set type: genes associated with a phenotype

Genes (20):
- vhl-1 (von Hippel-Lindau tumor suppressor homolog)
- wwp-1 (E3 ubiquitin-protein ligase wwp-1)
- xpd-1 (General transcription and DNA repair factor IIH helicase subunit XPD)
- daf-2 (Insulin-like receptor subunit beta;Protein kinase domain-containing protein;receptor protein-tyrosine kinase)
- fcd-2 (FANCD2)
- egl-9 (Hypoxia-inducible factor prolyl hydroxylase)
- eel-1 (HECT-type E3 ubiquitin transferase)
- kri-1 (FERM domain-containing protein)
- mpk-1 (Mitogen-activated protein kinase mpk-1)
- Y76B12C.6 (TPR_REGION domain-containing protein)
- rle-1 (Regulation of longevity by E3 ubiquitin-protein ligase)
- sel-8 (Protein lag-3)
- rad-54.L (DNA repair and recombination protein RAD54-like)
- xpc-1 (XPC (Xeroderma Pigmentosum group C) DNA repair gene homolog)
- akt-1 (Serine/threonine-protein kinase akt-1)
- daf-16 (Forkhead box protein O)
- sgk-1 (Serine/threonine-protein kinase sgk-1)
- chk-1 (Serine/threonine-protein kinase chk-1)
- xpb-1 (General transcription and DNA repair factor IIH helicase/translocase subunit XPB)
- cep-1 (Transcription factor cep-1)
